Transcription factor: USF2 (upstream transcription factor 2, c-fos interacting)
Species: Homo sapiens
Database: ChEA3 tissue library, heart
Content: genes co-expressed with the factor in samples of this tissue

Co-expressed genes (300):
VEGFB, ZNF358, ZNF768, FBXW4, MAF1, THAP4, MRPL38, PTGES2, NDUFB11, GTPBP6, ZNF865, VPS28, TMEM205, AIP, MIGA2, EIF3K, FASTK, ACTR1B, NDUFB8, SDR39U1, NDUFA11, INTS11, DMAC2, AURKAIP1, TLE5,
FLOT1, SPSB3, EEF1A2, NDUFA13, IDH3G, TMEM109, MRPL12, ERCC1, ATP5MC2, CIAO2B, DPP7, THRA, ATP5F1D, SLC25A11, GYPC, PHF1, NDUFS8, TLE2, FXYD1, SGTA, MPND, COX4I1, RGL2, HSF1, CTDSP1,
DCXR, SH2B1, FBXW5, PMPCA, RAB11B, MRPS24, ZFTRAF1, ATG4D, ZNF853, TAFAZZIN, FAM3A, MRPL41, ECHS1, CUEDC2, RPP25L, POLD2, PRADC1, NDUFB7, POLR2I, CLPP, EEFSEC, MRPL34, SRF, NDUFB10, MCRS1,
SELENOW, PPP2R3B, YJU2B, RSAD1, LAMTOR1, NAXE, HACL2, MRPS18A, PREB, HIGD2A, POMGNT2, DGCR6L, BCS1L, ENTPD6, MARCHF9, CHCHD10, TNIP1, PWWP2B, BCL7B, SSNA1, CHMP2A, DTX3, HINT2, SLX9, UBL4A,
ST3GAL3, EMC6, MRPL24, UCKL1, CYC1, FBRSL1, BCAT2, RNF208, HDAC11, FIZ1, VAMP2, PCBD1, VPS4A, MRPL16, REX1BD, MARCHF2, TFEB, SLC25A28, R3HCC1, ROGDI, PSMC3, PIN1, MRPS26, SLC35A4, MRPL28,
POLR2J, TOM1, CLTB, TUSC2, ZER1, HEXD, NDUFA8, SMG5, KCTD2, C16orf86, SELENOO, SNRNP25, URM1, SNAPIN, SIGIRR, UCK1, IVD, CCDC106, MDH2, HAX1, MRPL20, A4GALT, ARRDC1, COX14, C6orf136,
CTBP1, ZNF787, ATP5IF1, FBXL15, MSRB2, BSG, BANF1, HSD17B10, RING1, NDUFAF3, CDC37, ATP5MC1, CIAO3, CASKIN2, PPIF, ACOT8, C19orf53, DYNLRB1, PEBP1, SSU72, BAG1, RANGRF, ACAP3, SIVA1, SERPINB6,
MAP1LC3A, CDK11B, PPP1R12C, PTP4A3, MRPL43, MCRIP1, MED25, EIF3G, ULK3, FOXO4, DTNBP1, TUFM, GSK3A, NDUFS5, DELE1, LTBP4, REXO1, AGPAT2, RILP, ECSIT, SIRT3, CRIP2, ZNF784, LSM10, EIF2B5,
DHPS, CDC34, CRAT, UQCC2, NDUFB9, PSMB10, MAP2K7, TMEM203, SHARPIN, ANAPC2, CUEDC1, TSPAN9, MZT2B, C3orf18, NR1H2, DMPK, WDR83OS, SART1, LRRC20, SPG7, SGCA, FAM50B, TBC1D17, PTPA, DOK7,
MBD3, COX5B, DYNC2I2, REPIN1, LIN7B, NDUFS3, FO538757.1, ARHGAP27, PRKACA, DUSP22, NDUFS2, BTBD6, PPP5C, ASB13, COMTD1, ASPSCR1, WASH3P, WDR45, SLC66A2, PACS2, DENND4B, DUS1L, MRPL54, SF3B5, BCKDK,
SLC6A8, COX6A2, ANAPC16, ZSCAN18, ECI1, RABEP2, TIMM17B, NDUFB2, PRR14, UBL7, HABP4, ISOC2, ZNF524, PLPP7, BAG6, ZNF511, TMEM201, MAP2K2, RPS19BP1, ARAF, CCDC107, NECAB3, NDUFC1, LIMS2, ATP5PO,
ATP5ME, SLC2A4RG, METTL26, NAXD, COX6B1, PNPLA2, NUDT16L1, DNAJB2, MEF2D, BCL2L2, CHLSN, DNPEP, HSPB1, PCBP4, GTF3A, TNFSF12, PFDN6, CMC4, IFRD2, ARHGEF10L, TRIR, MACROD1, COX5A, TOMM40L, FPGS
